Set: mRNA_ZSCAN4C_19796622
Species: Homo sapiens
Database: Harmonizome dataset ESCAPE Omics Signatures of Genes and Proteins for Stem Cells
Study: PMID:19796622
Set type: PubMedID
Association: gene-PubMedID associations by PubMedID of publication reporting gene signature
Measurement: association by data aggregation

Positive association (1129):
USP43, CMBL, GLRX2, NKX6-2, CCNE2, KLHL3, PCDH18, MISP, CHRNA1, PRR15, TCAF1, CGN, MMP14, TPD52L1, TRIM34, STMN3, NXT2, FGF8, LYN, SLC35G2, ATAD2B, BACE2, PTPRZ1, CPEB2, ANO5,
BTLA, CPLX2, CRISPLD1, ELMO3, METTL24, DNER, H3C1, ASPNAT, UAP1L1, CTSC, NOX4, GRIP2, MOGAT1, SASH3, LRRN4, IFI35, BMPER, ASB10, TBX18, ARL4C, MANSC4, TTN, GPR146, CPLX3, PDZRN4,
NRSN1, SP5, TMBIM1, SHROOM2, GABRA1, PLS3, CASK, IDO1, LRRN4CL, SYT1, TAP1, USP3, HEPH, ANKRD42, LIX1, SLFN13, WNT8A, EXOC6B, SGCE, SLC39A4, TRIM5, NTRK3, IRX2, PLXNC1, DYDC2,
PLA2G4E, FGF22, MAP3K15, COX7B2, MPP4, GRAMD1C, AGO4, PTPN11, BAIAP2L2, CRB2, COL9A2, SIRT7, LPAR6, PSMB8, RAB9B, BMP6, GSC, MVP, RIT2, SLC24A5, SLC4A5, IRX4, NRK, ARRDC5, PPP1R36,
ARG2, CHRDL1, FSTL3, ANKRD22, TMEM25, EFNA1, ADAMTS3, CCSER1, CLPS, SPTB, THNSL2, MYL11, KAZN, PTAFR, BACH2, ISL2, CBFA2T3, SSPOP, LMX1A, FRMPD1, NEB, SPTBN2, IL17RC, LPAR3, RTL8B,
TDRD7, TAPBP, FOXC1, RDH10, CCDC28A, PARP8, WNT7A, HESX1, RXRA, CERCAM, EXOC3L2, SLC9A6, PLAGL1, PPP1R42, LY6K, CYB5R2, TMPRSS2, SDK1, DCC, WNT4, NOD2, MACC1, GLI3, ZNF202, KRT18,
MEX3B, ALCAM, SYNM, ASNS, DUSP4, PDPN, HPS6, TEAD1, IRGM, PDGFB, STK33, CNTNAP2, POF1B, TBC1D30, LY6G6E, MBL2, SLX4IP, GCGR, IGF2-AS, SAA2, EFEMP1, LATS2, RSPO2, IL17RD, PVALB,
SYNPO2L, FAM162B, GPRC5C, CD55, METTL27, MFSD12, C2CD4D, MSX2, MON1B, RND2, GPAT3, ASCL2, APOF, BST2, CDX1, KCTD6, SLC49A3, STRIP2, SLCO2A1, TAGLN2, PDZRN3, CYP4F8, FGD6, FGF1, AMOTL2,
TPO, AHR, KLF14, BTN2A2, XIST, ISG15, NMI, ZBTB10, HS6ST2, ANKRD44, TAC4, MYH8, PRSS23, TMPRSS7, FOXD4, PARP14, FAM169BP, DNAH6, BCL2L15, ENDOD1, ME3, SEZ6, PDE1C, ADAMTS1, DOK7,
DENND11, RGS7BP, PSME1, HEY2, IRS4, WNT3, OR10A5, ASCL1, TAGLN, TMEM200A, PTPRB, LRCOL1, TINAGL1, CBLN1, CLDN9, PPBP, TAOK3, ALDH5A1, SAPCD1, SLC28A3, HPX, GATA4, CEP112, TMEM102, CALCOCO2,
ANO2, TCEAL5, COBLL1, ITIH6, SOSTDC1, ADAMTS7, RASL10B, ZNF618, CUBN, SERTM1, ZBTB42, SMPDL3A, KCNJ10, SH2D4B, CD34, PLSCR1, SLC13A4, C1orf116, MYO5B, LURAP1L, WFIKKN1, KCNH3, LOC102723903, NRARP, CLCA3P,
SLC19A3, STRA8, HNMT, FGF5, NKD1, PLEKHG3, ZNHIT6, CD163, SLC44A1, DRAM1, SPACA1, GGT5, ZNF467, TMEM106A, HOXD11, HEXB, KLHL24, SOX17, FGFR2, N4BP2L1, TSPAN32, RNF185, AADAC, B3GNT4, GAA,
CPB2, LPIN3, PLAC1, RADIL, PELI2, GJA4, DLGAP1, FOXG1, ADCY2, FRK, COL5A2, AGTR1, CIMAP1B, CD276, ZP3, COL4A5, CITED1, RABEP2, NEDD9, LAX1, NFATC4, ESX1, KRT12, ABCB5, EFNB1,
EPS8L2, ITGA1, CDKL1, RP2, CAMK2D, HPN, NR5A2, STAT2, F10, LRATD2, ASIP, NEUROG2, APH1B, HID1, AMMECR1, NAALAD2, RAMP2, ULBP1, CPEB1, EVX1, TMEM140, AMOT, REC114, CYYR1, FAM171A1,
ZSCAN5B, KLF8, RNF128, SLC22A15, SGO2, HMGN5, CCDC172, PLSCR2, LYPD6, PRKAA2, TES, TNNT3, MTUS1, PARM1, NPC1L1, COXFA4L3, LYSMD3, GPAT2, EPB41L5, PID1, CHRNG, NAT2, TLR2, ACKR4, CXCL16,
MUC19, FUT2BP, HOXB4, CACNA1S, ZC3HAV1, PNMA5, IGF2BP2, TEX11, SLAMF9, CCDC198, EML1, KLHL29, MYL6B, FRMD3, CDX4, MOGAT2, JAG1, BCORL1, CXCR4, NR2E3, ALKAL1, CHST15, ADH4, UBE2H, RHBDL3,
RUSC2, GSTM2, CHPF2, SATB2, ERCC4, EPHB6, FYB2, RBBP7, KREMEN2, NUAK1, ZFPM1, SLC15A2, GALNT16, CNN2, HOXC6, HSH2D, RTL5, LRRC15, UOX, YPEL5, RNF144B, CDX2, MYCBPAP, H4C2, GML,
ARHGEF16, TMSB15A, PRKAG1, TMTC2, TPM3, TBXT, LONRF1, SLC5A7, PLEKHF2, SPIC, ALAD, CDH3, SIGLEC5, FGF13, CNPY1, HEXA, KIF9, EPHX3, GUCA2A, CXCL12, MSANTD1, MATN2, TMEM92, PXYLP1, KLK10,
UBTFL1, KHDC1L, GCM2, STK31, EGFL6, IL15RA, DMRTA2, LONRF3, CD274, RELL1, GRN, TMTC4, PAX2, TRIM61, FYRD1, NLRP9, FAM181B, SCN1B, SMC1B, PHAF1, AP3M2, MMP12, RAB18, TRIM43, CACHD1,
SFMBT2, XKR4, SERPINB1, CCN2, SLC35G1, CUX2, FOXA2, MFSD2B, GBP1, S1PR4, UNC13B, ELF1, GAD1, TULP2, DKKL1, SLC16A9, PROCA1, NAT8B, OR4D6, SLC40A1, NUGGC, NUP62CL, IHH, TAP2, TP53RK,
CD300E, KTN1, HOXB8, TMEM100, ALOXE3, DSC2, DMRTC2, ZDHHC24, BHMT, AQP3, LAMB3, CHL1, APP, C3orf52, SALL3, WLS, AKR1C3, RENBP, CFAP206, ESPN, ERAP1, DERL3, NPPB, PGPEP1L, ARSI,
ABI3, PDGFA, TMEM185A, PLEKHH1, FBLN1, FAM50B, VGLL3, GZMM, LCLAT1, SLC22A23, PHLDB2, HMCN1, STAT5B, PLXNA2, ARMC7, SEMA3C, GPRC5A, PEG10, FLRT1, CNKSR1, SCML2, ADGRV1, AMIGO1, NME5, BAG3,
ABCG1, ATP1B1, LGALS4, ARIH2, MAEL, PRR7, CDC50B, SNPH, URGCP, PRKCQ, AGPAT3, INPP5J, KCNS3, CSRNP2, RBP1, FZD7, BSN, MPP1, CLEC10A, NXPE3, FMO5, DSC1, MALL, TOX3, NEFM,
HORMAD2, ZCCHC18, ABCA7, ASPA, TENT5B, PRDM8, IL15, CHRNA4, SH3BP1, BHMT2, COLEC12, IGFBP2, TMEM144, RNF24, MCMDC2, ATF7, SLC51A, MME, USP13, SLC38A5, FOXR1, MICAL2, KYNU, HPCA, CYP4V2,
RASGEF1A, STARD8, HS3ST3B1, ZNFX1, NLRC3, CILP, VSTM2B, ADAMTSL3, ELF3, CABLES1, CA4, LAMA5, ISM1, LRRIQ1, SIX5, RBM15, USP46, MAB21L4, PMP22, DSG1, SPAG9, AFG2B, CCDC24, RNF212, NANOS3,
CLIC5, GJB2, SVOPL, FOXD1, PTGDS, BEND7, LRRC4, PLIN2, VAMP5, CASTOR1, TICAM2, KCNAB2, HMX2, NFKBIA, KRT8, SPIN2A, PLA2G7, P3H2, NLRP4, RLIM, MYH4, RNF182, WDR81, GULOP, ODAD4,
MST1R, HMX1, NKAIN4, TNFRSF19, ZNF672, CHSY3, PPP4R4, PRKD1, PTGS2, CC2D2A, KHSRP, PIP4K2A, SLC4A1, SP110, LRRN1, CST9, PALM, ERICH2, MUC1, ENTPD2, CLCA4, CD63, PLEK, CFTR, GRK4,
FAM110D, FZD10, OR9A2, PATJ, ARHGAP6, YPEL2, TGFB1, PHC2, KCNQ4, ID3, SNHG11, ARHGAP9, PRRG3, PDLIM4, ADCY4, VAX1, GLTPD2, PDHX, NLRX1, PRKG1, SYTL4, MRM1, ST3GAL6, DMRT3, FABP3,
CSPG5, HOXC4, SLC38A3, TIPE3, TSPAN17, CX3CL1, ARSJ, CYP2S1, PTGR1, GLIPR2, CYP26B1, CITED2, DCAF12L1, COL4A6, PCLO, HOXD1, LOXL4, SIRT4, TEX13B, GNGT1, SLC23A3, ID4, IGSF1, PSD3, DMRT1,
EEF2K, CKB, AFF1, PRLR, CALD1, P2RX4, NOL3, LTC4S, MYH3, AMBRA1, NTN1, CPVL, ISLR2, RTP4, SOX30, PLA2G12B, CCDC160, CCN1, GRID2, ETS1, MYOZ1, KLF15, KCNQ2, RGN, ATF7IP2,
PADI6, MUC13, SLC18B1, PGM5, AP5Z1, HMGN3, LENG9, SLC26A1, GATA3, RNF213, FBP1, ATOH1, C1QL3, MOB3B, LGI1, UNC13D, FAM209B, CDH11, IGF2BP1, ADAM32, ITLN1, B4GALT6, STAG3, RARRES1, BIN3,
SORD, HES5, LPL, CFAP299, COL2A1, EBP, FMR1NB, DUSP14, CD200R1L, HOXB2, S100A13, FMO1, SHISA3, FMN1, FURIN, PCDH20, RHOF, C11orf52, LRPAP1, B3GNT8, SLC45A3, PLA2G4C, MYCL, HOXC11, MOCOS,
IL17F, KANK4, TEX101, SEMA6B, CIDEA, NODAL, FREM2, NOL4, FN3K, AP3B2, SLC43A3, ALK, SLC30A2, DPF3, ZDHHC2, EEIG1, TEX19, LDAF1, VASH1, DPPA3, HOXB1, TRIM67, CACNA2D1, MYO18A, SASH1,
WAS, FAM110C, ACP3, PIGT, AREG, SOAT1, SOX18, SLC5A5, CTTNBP2, PRDM1, PTPN18, RAB32, LIMK2, BTN1A1, C1QL1, SPHKAP, SLTM, TCHH, LPAR4, PLA2R1, DAZL, GADD45B, KIT, NR6A1, ATP2C2,
FLVCR2, GLRX, CABS1, CDK14, TDRD5, GRIP1, ELF5, TMEM45B, TDRP, FHOD1, HDAC8, CPZ, ATP10A, CTHRC1, RGMA, EDN1, ATP12A, HOXA1, MYH13, PCDH19, SDC4, CRB3, RAB39A, TEX12, SLCO4C1,
ABCC5, RAPGEFL1, TMEM213, PCGF5, TACSTD2, SP8, TFAP2C, GLB1L2, H2BW2, COL13A1, TNFAIP6, OLFML2A, LCP2, IDO2, PHOX2A, DKK1, CLCN5, USP26, GATA2, CXCL10, GPM6A, CYP3A5, SLC26A9, AP1S2, KCNE5,
CYP1B1, TRIM43B, IRS1, SCT, PHACTR2, GATA6, MYH9, ALOX15, IGFBPL1, DST, THBS1, BATF, LRP5, IL6R, EEPD1, MBNL3, OPHN1, TP63, CRACR2B, GSDMD, AXIN2, TBX20, MORC4, AP1G2, HHIPL1,
ARHGAP42, DSG2, TRNP1, ANKS6, HDX, CPNE8, LEFTY1, TLR5, CYP26A1, GSAP, CDHR5, SERINC5, RELB, ALOX12P2, PDGFRL, FBXL7, THSD7A, FRZB, PDZK1IP1, RNASE4, RIN3, PLAC8, CBLL1, COL11A1, C3orf80,
GPR85, MID1IP1, IL17B, SOX6, HTR3A, KCNE3, DOK1, AIFM3, ANG, TRPV5, FLT1, WNT2B, ZNF182, CLVS2, CD24, BAIAP3, PTAR1, PATL2, CXCL11, DNAH7, LOC100505767, C11orf16, SFRP2, TNK1, IL18,
ARHGEF26, TTC28, DMRT2, NHERF4, SEMA3E, TBX1, RAB11FIP5, GLDC, TBX3, SIRPA, MTCH1, LONRF2, ABCB11, CPXM2, EPHX2, A4GALT, CCPG1, CDH19, BIN1, FAM89A, ROR2, ERBIN, ADCY10, SLC25A31, UROC1,
MYOT, RBMY1A1, DAPK2, TRIM29, PARP4, OSTF1, ERBB3, PDE5A, PHKG1, SH3TC1, TSHB, ABHD15, LTB4R, SLC2A3, ZBTB44, PTPN20, DLL4, CAMKK2, EOGT, GBP2, ROM1, MSX1, OVOL2, LRRK2, TRPM6,
ACADL, GPRIN2, RGMB, NKX2-2, IRX1, FLACC1, KLHL13, PITX1, FGF20, IFIH1, CASP12, TSPAN1, HOXC9, IGF1R, STK32A, CLSTN2, VNN1, TFPI2, MYOCD, TERB2, TBC1D8, HSPB3, BCAS3, PGAP6, ANXA3,
PXDC1, ANXA7, DMGDH, FLNB, SHE, ADAMTS8, TFCP2L1, JAK2, RND3, POFUT3, RFX6, KCNK6, TCN2, PARP12, REL, SLC45A2, KLK3, SCUBE3, FBXO32, SLC39A5, ABCA5, SLC5A6, GRIN3A, ZFPM2, PRAMEF12,
RIPOR1, ASB16, USP9Y, ZC3HAV1L, HERC5, WNT6, ECHDC2, KCNG3, TRPA1, GMNN, CDT1, PSMB10, NIPAL2, PTPN13, KANK1, ASZ1, PRTG, RNF19B, GPR37L1, IKZF2, NIPAL4, TAB3, CDRT4, PODN, FGF10,
CALHM6, NEK5, KRTAP4-4, IHO1, CLU, POPDC3, DSPP, PITX2, LPAR1, ADGRG6, ZBTB46, VWA5B1, RAB11FIP1, GSC2, PRICKLE3, FAM117A, ADAM9, GRAMD1B, TNFSF15, FAP, NIBAN1, TMLHE, SYNC, MEP1B, PRSS46P,
HEPACAM, SGPL1, SNAI1, MGLL

Negative association (855):
ABCA6, ABCC1, ABCG2, ABLIM1, ABTB3, ACACB, ACADM, ACAT2, ACSBG1, ACTN2, ACTN3, ACTR3B, ADAMTS10, ADAMTS12, ADAMTS5, ADD3, ADGRD1, ADGRG5, ADIPOQ, ADPRHL1, AEBP2, AGMAT, AGTPBP1, AHRR, AK5,
AKAP14, AKAP19, ALDH1L1, ALDH3B1, ALOX5AP, ALPK3, AMPD3, ANAPC4, ANGPTL4, ANKK1, ANKRD13D, ANKRD35, ANKRD6, ANP32A, ANXA4, AOX1, APBA1, APLP1, APOC1, ARC, ARHGAP18, ARHGAP30, ARHGEF15, ARHGEF28, ARHGEF3,
ARK2C, ARMC3, ARMCX1, ARPP21, ASIC1, ASXL3, ATOH7, ATP10D, ATP13A4, ATP1A4, ATP6V1C2, AVPR1A, B3GALNT2, B3GLCT, B4GALT4, BCAT2, BCL11A, BCL11B, BCL7A, BDH1, BMERB1, BMF, BNIPL, BPHL, C10orf53,
C14orf93, C16orf54, C17orf67, C18orf54, C1orf210, C1orf54, C1orf74, C1QTNF9, C1RL, C22orf15, C2orf80, C8A, C8orf34, CA12, CA5A, CA8, CABP1, CACNA1H, CADPS2, CALB2, CALML4, CALML5, CALN1, CALR3, CAMK1D,
CAND2, CAP2, CAPG, CAPN3, CAPN5, CAPSL, CARD9, CASP4, CASQ1, CASQ2, CAV2, CBARP, CCDC112, CCDC3, CCDC30, CCDC39, CCDC40, CCDC68, CCDC85A, CCL19, CCN3, CCND2, CCS, CD109, CD302,
CD37, CD38, CD46, CD59, CD8B, CDH2, CDK15, CDKL2, CDKL4, CDO1, CEACAM1, CEACAM5, CEMIP2, CEND1, CEP19, CEP78, CERS6, CFAP43, CHD5, CHD9, CHGB, CHRD, CHRDL2, CHRNA9, CHST5,
CIDEC, CILP2, CIMAP3, CLCNKB, CLDN15, CLDN3, CLIP3, CMAS, CMKLR1, CMTM7, CNBD2, CNNM1, CNTFR, COBL, COL27A1, CORO2A, CORO2B, CORO7, COX8C, CPA5, CPEB3, CPED1, CPNE5, CRHBP, CRIP3,
CRYBA1, CRYGN, CRYM, CSAD, CST11, CTDSPL, CTH, CTSS, CTXN3, CYGB, CYP11A1, CYP24A1, CYP2F1, CYP3A7, DAAM2, DACH2, DAPK1, DAPP1, DCHS1, DCSTAMP, DCUN1D4, DDC, DEFA5, DENND4A, DHODH,
DIP2C, DIRAS2, DIXDC1, DLEU7, DLK1, DMRTA1, DMTN, DNAAF1, DNAAF3, DNAAF4, DNAH2, DNAH5, DNAI7, DNAJC6, DNASE1, DNMT3A, DOC2A, DOCK10, DPP4, DRC1, DRC9, DTD2, DTNA, DUSP16, DYNC1I1,
E2F8, ECE1, ECH1, ECRG4, EDN2, EFHD1, EGR1, EGR2, ELAVL3, ELK3, ELN, ELOVL4, EMP1, EN1, EN2, ENPP3, EPAS1, EPB41L1, EPOP, EPOR, ERF, ERG, ESRRG, ETL4, ETV4,
EVC, EYA1, F2RL1, FAM181A, FAM184B, FAM234B, FAM3D, FANCD2OS, FANK1, FBXO17, FBXO24, FBXO43, FCER2, FCGR2B, FEZ1, FGF14, FGF4, FHIT, FHL1, FKBP10, FLJ22184, FOXN4, FRMD4A, FRRS1, FSD2,
FSTL1, FUCA2, FUT9, FZD9, G0S2, G6PC1, GABBR1, GABRA2, GABRA4, GADD45A, GAL3ST4, GALK2, GALM, GAP43, GAST, GBP3, GBX1, GBX2, GCFC2, GCNT3, GDF10, GDF5, GDPD3, GDPD5, GFOD1,
GFPT2, GFRA3, GGNBP1, GGT1, GHR, GIPC2, GJB4, GLS, GM2A, GNA14, GNB4, GNB5, GNG12, GNG3, GPC6, GPM6B, GPR156, GPR161, GPR83, GPRIN1, GPX6, GREB1, GREM2, GRHL3, GRK3,
GRM5, GSG1, GSTA4, GSTK1, GSTT4, GUCY1A1, GUF1, GYPC, H1-3, H6PD, HAL, HAP1, HAPLN3, HAS1, HCK, HES6, HIPK4, HIVEP1, HLA-DMB, HMCES, HMCN2, HPCAL4, HPGD, HRK, HS3ST3A1,
HSD11B2, HSD17B1, HSD17B6, HSPA12A, HTR5BP, HYCC2, IFITM5, IFNAR2, IFNB1, IFNL3, IL10, IL17RB, IL18BP, IL36R, INHBB, INHBE, INSL6, IRX3, IRX5, ITGA8, ITGA9, ITGB7, ITM2B, ITPKA, JAK3,
JAZF1, KCNA1, KCNC2, KCNH1, KCNH8, KCNIP2, KCNK12, KCNK4, KCNQ1OT1, KDELR3, KIAA0408, KIF6, KIRREL2, KLHL10, KLHL40, KLK5, KNDC1, KRT16, KRT17, KRT28, KY, L3MBTL3, LAG3, LAMA1, LAPTM5,
LCK, LCN8, LCT, LDLRAD3, LEF1, LEMD1, LGR6, LHX5, LIX1L, LMCD1, LOC100132146, LRFN1, LRG1, LRRC10, LRRC2, LRRC8C, LSM3, LSMEM1, LY6G6F, LYL1, LYPD2, LYZL4, MAB21L1, MAJIN, MANBA,
MAP10, MAP9, MARCKS, MAST1, MAST4, MATN3, MBNL1, MCC, ME2, MEF2C, MEG8, MEIG1, MEOX1, MEOX2, METTL8, MGAT3, MGST1, MGST3, MIAT, MIP, MKRN2OS, MLLT3, MMEL1, MMP16, MOXD1,
MPP3, MPPED1, MRAS, MRC2, MRPS12, MRPS31, MS4A14, MS4A7, MSANTD3, MSRB2, MTCL3, MTNR1B, MTTP, MXD3, MXI1, MYBPC2, MYBPC3, MYL3, MYO18B, MYO1F, MYO1G, MYOG, MYOM2, MYOZ3, MYRFL,
NAB2, NAP1L5, NAPSA, NCAM1, NEDD4, NEK6, NF2, NFIX, NGB, NIM1K, NIPSNAP1, NKX2-4, NKX6-3, NLGN3, NLRC4, NOS1, NOTCH4, NPHS1, NPL, NPR3, NPTX2, NPY4R, NR0B1, NR1H4, NR2F1,
NRN1L, NRP2, NT5C, NT5E, NTPCR, NTRK1, NTRK2, NXPH1, OAS2, OCIAD2, OCM, OGFOD1, OLIG3, ONECUT2, OPRL1, OR1M1, OR52N1, OR5K1, OR5P2, OR6N2, OR8D1, OR8D4, OTOG, OTOP2, OTOR,
P2RX2, P2RY6, PADI4, PALLD, PAX6, PAX8, PCDH1, PCDH17, PCDHA3, PCDHB11, PCDHGB6, PCOLCE, PCP4, PCSK2, PCSK9, PCYT1B, PDCL2, PDE10A, PDE1A, PDE4A, PDE4D, PDE9A, PDZK1, PFKP, PFN3,
PGBD1, PGBD5, PGRMC1, PHF19, PHF21A, PHYHD1, PIGX, PIGZ, PIK3R5, PIPOX, PISD, PITPNC1, PIWIL1, PIWIL4, PLA2G1B, PLA2G2C, PLA2G2E, PLA2G4A, PLCB1, PLCB4, PLEK2, PLEKHS1, PLET1, PLPPR4, PMFBP1,
PNCK, PNMA2, PNOC, POLR3GL, POU3F3, POU6F2, PPARA, PPEF2, PPFIA2, PPM1J, PPM1M, PPP1R3G, PPP1R9B, PPP2R5C, PPP3CA, PPP3CC, PRDM16, PRDX3, PRIMA1, PRKCE, PRKG2, PRM2, PROC, PRODH, PROK1,
PROK2, PROM2, PROX1, PRR9, PRRG1, PRRG4, PRRX2, PRSS22, PRUNE1, PSIP1, PSPH, PTCH1, PTCH2, PTCHD4, PTK2B, PTN, PTPRD, PTPRM, PTPRU, PXDN, QPRT, RAB17, RAB23, RAB27A, RAB29,
RAB33A, RAB7B, RAMP3, RAPGEF4, RASA3, RASSF5, REG1A, RGS10, RGS17, RGS20, RHOBTB1, RHOC, RIBC2, RIC8B, RIMS4, RIPK3, RLN3, RNASE12, RNF5, ROBO4, RPS6KL1, RRAD, RRAGD, RTL1, RXRG,
RYR3, S100B, SANBR, SARDH, SAXO1, SCARB2, SCD, SCGB1C1, SCGB3A1, SCN3A, SCRN1, SCUBE1, SDCBP, SDHB, SELENBP1, SELPLG, SEMA3B, SERGEF, SERPINA11, SETBP1, SFRP1, SFTPD, SH2D3C, SH3BGR, SHFL,
SIGLEC10, SIX3, SLC15A1, SLC16A7, SLC18A2, SLC1A3, SLC22A20P, SLC22A4, SLC23A2, SLC24A1, SLC25A13, SLC27A3, SLC30A10, SLC35D3, SLC35F3, SLC35F4, SLC36A2, SLC52A3, SLC5A11, SLC5A8, SLC66A2, SLC6A1, SLC6A16, SLC6A6, SLC7A3,
SLC7A6, SLC9A2, SLCO1B3, SLITRK5, SMARCA1, SMARCD1, SMG6, SMO, SMTNL1, SNAI2, SNCA, SNHG14, SNORC, SNX24, SOAT2, SOCS2, SORBS2, SOX21, SOX8, SPATA45, SPATS1, SPEG, SPINK2, SPNS2, SPOCK2,
SPOCK3, SPON1, SPOP, SPRED2, SPRR2G, SRGAP3, ST8SIA3, STAU2, STC2, STK10, STMN2, STMN4, STPG1, SULT1B1, SUV39H2, SYT11, SYT12, SYT5, TAL1, TATDN3, TBC1D10C, TBKBP1, TBX21, TCEAL6, TCF15,
TCF7L2, TCIM, TCP10L3, TDRD6, TEKT1, TEKT2, TENM4, TENT5D, TESC, TET3, TF, TFF3, TGFBI, THBS4, THEM5, THRB, THRSP, TIAM2, TIMP3, TIMP4, TIPARP, TMC3, TMC5, TMEFF1, TMEM207,
TMEM238, TMEM253, TMEM35A, TMEM40, TMEM45A, TMEM80, TMEM89, TMIE, TMPRSS11D, TMPRSS5, TNFAIP8, TNFRSF21, TNFSF11, TNFSF13B, TNFSF9, TNIK, TNNI3, TNNT1, TPBGL, TPM2, TPMT, TPSG1, TRAK1, TRAPPC13, TREML4,
TRIB1, TRIB2, TRIM14, TRIM16, TRIM36, TRIM50, TRIQK, TRPC3, TRPM1, TRPM3, TRPS1, TRUB1, TSIX, TSPAN8, TSTD1, TTBK2, TUB, TWIST1, TXLNG, TYRO3, UBE2DNL, UBE2J1, UGT1A5, UGT2B10, UNC13A,
UNC79, UPP1, VANGL2, VGLL2, VIL1, VILL, VIM, VN1R4, VPREB3, VPS72, WASHC3, WDCP, WNT16, WSB2, WSCD1, XBP1, XKR7, XPNPEP2, ZDBF2, ZDHHC15, ZFP2, ZFP57, ZFP62, ZFP90, ZIC5,
ZIK1, ZMAT4, ZNF502, ZNF536, ZNF606
